Gene set: IRF8_CHEA
Species: Homo sapiens
Database: Enrichr library ENCODE and ChEA Consensus TFs from ChIP-X
Set type: target genes near binding peaks of a transcription factor in ChIP experiments

Genes (121):
PDLIM2, CYBC1, HK3, CTPS2, CIITA, PPFIBP2, AIF1, SECTM1, CNP, HLA-G, MLKL, SLFN13, UCP2, EPSTI1, MNT, TLR4, CTRL, TAP1, TMEM168, MS4A1, ERP29, TOR1AIP1, UBA7, DAPP1, LGALS8,
FYRD1, LY86, IRF9, NEDD4, LSP1, TMEM116, CD37, ERAP1, SLC10A7, RIGI, CD74, MX2, KYNU, USF1, ERCC6L, SNX30, MAN2B2, DTX3L, COX18, ZNF296, ALG9, PTK2, USP18, OSBPL3, CD53,
PARP14, HOXC10, GBP2, BTC, SMG7, PSMB9, PARP8, ATP6V0A1, CSTF2T, RTP4, TAPBP, RFX4, TRIM21, PSMB10, PTPRJ, CEP20, TNFSF13B, TAP2, SLC15A3, ISG20, GANC, ZFX, PYM1, HLA-DMB, HLA-DRA,
HSP90AB1, PPM1K, IDE, FLT3LG, GRIPAP1, RNASE4, LSG1, ZC3HAV1, IRF5, TLR9, TRIM26, MOV10, VPS26A, TAPBPL, TMEM229B, NCF4, LPXN, POLD4, SOCS1, STAT2, TMEM87A, IFI35, EHD1, HLA-A, BLNK,
ZBTB32, GPR18, RBCK1, PSMB8, CTSS, BCAP31, FAM168A, CASP1, ZFYVE26, ELF4, ZEB2, CD274, DGKA, IFIH1, N4BP2L1, DENND4B, IRGM, RAD51B, MYO1C, USO1, PSME2
